Organism: Sus scrofa
Source: Gene Ontology annotations
Aspect: molecular function
Evidence codes: IEA electronic annotation

Genes annotated directly (1):
- ST3GAL5: enables, IEA

GO term: lactosylceramide alpha-2,3-sialyltransferase activity
Catalysis of the reaction: cytolipin-H + CMP-N-acetylneuraminate = alpha-N-acetylneuraminyl-2,3-beta-D-galactosyl-1,4-beta-D-glucosylceramide + CMP. Alpha-N-acetylneuraminyl-2,3-beta-D-galactosyl-1,4-beta-D-glucosylceramide is also known as GM3.
Identifier: GO:0047291
Parent terms: is a sialyltransferase activity
